Hsp90 protein binding (GO:0051879)
Mus musculus, miEAA, GO Annotations indirect mature

microRNAs (85):
- mmu-miR-297b-5p
- mmu-miR-703
- mmu-miR-136-5p
- mmu-miR-199a-5p
- mmu-miR-466b-3p
- mmu-miR-467f
- mmu-miR-7b-5p
- mmu-miR-1199-5p
- mmu-miR-30e-5p
- mmu-miR-297c-5p
- mmu-miR-466c-3p
- mmu-miR-375-3p
- mmu-miR-329-3p
- mmu-miR-217-5p
- mmu-miR-3473d
- mmu-miR-362-5p
- mmu-miR-465a-5p
- mmu-miR-26a-5p
- mmu-miR-27b-3p
- mmu-miR-324-3p
- mmu-miR-665-3p
- mmu-miR-101a-3p
- mmu-miR-717
- mmu-miR-509-5p
- mmu-miR-1195
- mmu-miR-759
- mmu-miR-674-5p
- mmu-miR-20b-5p
- mmu-miR-7078-3p
- mmu-miR-466f-3p
- mmu-miR-450b-5p
- mmu-miR-101b-3p
- mmu-miR-15a-5p
- mmu-miR-654-5p
- mmu-miR-181a-5p
- mmu-miR-345-3p
- mmu-miR-301b-3p
- mmu-miR-466m-3p
- mmu-miR-31-5p
- mmu-miR-142a-3p
- mmu-miR-664-3p
- mmu-miR-3064-3p
- mmu-miR-5130
- mmu-miR-3057-5p
- mmu-miR-568
- mmu-miR-3082-5p
- mmu-miR-1b-5p
- mmu-miR-129-5p
- mmu-miR-210-3p
- mmu-miR-146a-5p
- mmu-miR-876-5p
- mmu-miR-694
- mmu-miR-466q
- mmu-miR-5135
- mmu-miR-5101
- mmu-miR-465c-5p
- mmu-miR-28c
- mmu-let-7b-5p
- mmu-miR-124-3p
- mmu-miR-758-3p
- mmu-miR-362-3p
- mmu-miR-466p-3p
- mmu-miR-3089-5p
- mmu-miR-17-3p
- mmu-miR-3058-5p
- mmu-miR-107-3p
- mmu-miR-693-5p
- mmu-miR-425-5p
- mmu-miR-106a-5p
- mmu-miR-28b
- mmu-miR-1897-5p
- mmu-miR-223-3p
- mmu-miR-149-5p
- mmu-miR-3097-3p
- mmu-miR-132-3p
- mmu-miR-466o-3p
- mmu-miR-669c-3p
- mmu-miR-297a-5p
- mmu-miR-466i-3p
- mmu-miR-9-5p
- mmu-miR-144-3p
- mmu-miR-155-5p
- mmu-miR-298-5p
- mmu-miR-465b-5p
- mmu-miR-17-5p
